Organism: Xenopus tropicalis
Source: Alliance of Genome Resources disease annotations
Evidence codes: IEA electronic annotation

Associated genes (1):
- tbx2 (T-box 2): implicated via orthology, IEA based on TBX2 (Hsa)

Disease: vertebral anomalies and variable endocrine and T-cell dysfunction
A syndrome that has material basis in heterozygous mutation in the TBX2 gene on chromosome 17q23 and is characterized by craniofacial dysmorphisms, cardiac anomalies, skeletal malformations, immune deficiency, endocrine abnormalities and developmental impairments.
Identifier: DOID:0070345
Synonyms: heterozygotes for TBX2 variants; VETD
Parent terms: is a autosomal dominant disease; is a syndrome; is a Multiple Abnormalities
